Organism: Homo sapiens
Source: Harmonizome dataset GO Biological Process Annotations 2023
Set type: biological process
Association: gene-biological process associations from curated gene annotations
Measurement: association by literature curation

Genes (10):
DLGAP2, BEGAIN, DLGAP4, DLGAP3, DLGAP1, NPTX1, AKAP9, NPTXR, CACNG5, NPTX2

Set: regulation of postsynaptic neurotransmitter receptor activity
Link: http://amigo.geneontology.org/amigo/term/GO_0098962
